Gene list: PMC4196925-pone.0109760.s005.xlsx-Supp Table 1 Genes In Immune mo-NCOA3 Mod NCOA3
Species: Homo sapiens
Database: Enrichr library Rummagene transcription factors
Study: PMC4196925
Set type: gene sets mined from supplementary tables of open-access papers
Resource: https://rummagene.com/

Genes (83):
CAPN3, STEAP1, KCNH8, USP6NL, MOB3B, SLC9A7, ITPR1, COL19A1, SECISBP2L, ILDR1, PARM1, LAMC1, SMC6, TCF4, ABCB4, LIX1, LARGE1, PLEKHG1, ZDHHC23, AFF3, L1CAM, SWAP70, STEAP1B, CIITA, BEND4,
BCL11A, CD19, PAWR, CDCA7L, GNG7, ARHGAP24, FARP2, LAMA5, PIKFYVE, POU2AF1, UGT8, PTPRK, MEF2C, SNX22, RASGRP3, EBF1, SYBU, RALGPS2, ACBD3, BANK1, ADAM28, GANC, SEL1L3, PALM2AKAP2, COBLL1,
KLHL14, ADAM19, CD40, STRBP, FBXW11, PNOC, OSBPL10, UVRAG, CD22, WDFY4, CCDC50, FCRL1, KHDRBS2, DOP1B, HLA-DOA, PRKCE, SYNPO, TMED8, CELSR1, NCOA3, MS4A1, BLNK, CXCR5, GUCD1, DENND5B,
TNFRSF13C, FCRL2, DMXL1, AHNAK2, FCHSD2, PAX5, SIPA1L3, CSNK1G3
